Organism: Caenorhabditis elegans
Source: Gene Ontology annotations
Aspect: biological process
Evidence codes: IMP mutant phenotype

Genes annotated directly (3):
- ulp-4 (Ubiquitin-like protease 4): involved in, IMP (part of mitochondrial unfolded protein response; has input dve-1) PMID:30642431
- plc-1 (1-phosphatidylinositol 4,5-bisphosphate phosphodiesterase epsilon-1;Phosphoinositide phospholipase C): involved in, IMP (has input hlh-30; happens during defense response to Gram-positive bacterium) PMID:27184844
- dkf-1 (Serine/threonine-protein kinase dkf-1): involved in, IMP (has input hlh-30; happens during defense response to Gram-positive bacterium) PMID:27184844

GO term: positive regulation of protein import into nucleus
Any process that activates or increases the frequency, rate or extent of movement of proteins from the cytoplasm into the nucleus.
Identifier: GO:0042307
Synonyms: positive regulation of protein import into cell nucleus; positive regulation of protein transport from cytoplasm to nucleus; positive regulation of protein-nucleus import; up regulation of protein import into nucleus; up-regulation of protein import into nucleus; upregulation of protein import into nucleus
Parent terms: is a regulation of protein import into nucleus; is a positive regulation of nucleocytoplasmic transport; is a positive regulation of intracellular protein transport; is a positive regulation of protein localization to nucleus
Regulates: positively regulates protein import into nucleus
